Organism: Homo sapiens
Source: Harmonizome dataset HMDB Metabolites of Enzymes
Set type: metabolite
Association: protein-metabolite associations by manual literature curation
Measurement: association by literature curation

Genes (34):
- APOA1 (apolipoprotein A1)
- APOA4 (apolipoprotein A4)
- APOA5 (apolipoprotein A5)
- APOB (apolipoprotein B)
- APOC3 (apolipoprotein C3)
- APOE (apolipoprotein E)
- CD36 (CD36 molecule (CD36 blood group))
- CEL (carboxyl ester lipase)
- CES1 (carboxylesterase 1)
- CETP (cholesteryl ester transfer protein)
- CPT1A (carnitine palmitoyltransferase 1A)
- CPT1B (carnitine palmitoyltransferase 1B)
- CPT2 (carnitine palmitoyltransferase 2)
- DGAT1 (diacylglycerol O-acyltransferase 1)
- DGAT2 (diacylglycerol O-acyltransferase 2)
- LIPA (lipase A, lysosomal acid type)
- LIPC (lipase C, hepatic type)
- LIPE (lipase E, hormone sensitive type)
- LIPF (lipase F, gastric type)
- LIPG (lipase G, endothelial type)
- LPL (lipoprotein lipase)
- MGLL (monoglyceride lipase)
- MOGAT1 (monoacylglycerol O-acyltransferase 1)
- MOGAT2 (monoacylglycerol O-acyltransferase 2)
- MOGAT3 (monoacylglycerol O-acyltransferase 3)
- MTTP (microsomal triglyceride transfer protein)
- P4HB (prolyl 4-hydroxylase subunit beta)
- PLB1 (phospholipase B1)
- PNLIP (pancreatic lipase)
- PNLIPRP1 (pancreatic lipase related protein 1)
- PNLIPRP2 (pancreatic lipase related protein 2 (gene/pseudogene))
- PNPLA3 (patatin like domain 3, 1-acylglycerol-3-phosphate O-acyltransferase)
- PNPLA4 (patatin like domain 4, phospholipase and triacylglycerol lipase)
- SLC27A1 (solute carrier family 27 member 1)

Gene set: TG(22:5(7Z,10Z,13Z,16Z,19Z)/22:0/22:5(7Z,10Z,13Z,16Z,19Z))
Link: http://www.hmdb.ca/metabolites/HMDB55819
